IL1B
Homo sapiens, miEAA, miRTarBase mature

microRNAs (6):
hsa-miR-106a-5p, hsa-miR-204-5p, hsa-miR-21-5p, hsa-miR-24-3p, hsa-miR-877-3p, hsa-miR-887-3p
